# Dectin-2 family

Organism: Rattus norvegicus
Source: Reactome, Enrichment Map gene sets
Note: members projected from human orthologs

Genes (7):
- Lyn (LYN proto-oncogene, Src family tyrosine kinase)
- Clec4d (C-type lectin domain family 4, member D)
- Clec4e (C-type lectin domain family 4, member E)
- Syk (spleen associated tyrosine kinase)
- Plcg2 (phospholipase C, gamma 2)
- Fyn (FYN proto-oncogene, Src family tyrosine kinase)
- Fcer1g (Fc epsilon receptor Ig)

Identifier: R-RNO-5621480.1
